Phenotype: Supraventricular tachycardia with an accessory connection mediated pathway
Species: Homo sapiens
Database: Human Phenotype Ontology gene annotations
Description: Supraventricular tachycardia in which an accessory pathway connecting the atria and ventricles, apart from the AV node, participates as a necessary part of a reentrant mechanism.
Identifier: HP:0011688
Synonyms: Atrioventricular re-entry tachycardia; Supraventricular tachycardia with an accessory connexion mediated pathway
Parent terms: is a Supraventricular tachycardia

Genes with this phenotype in their diseases (2):
- DNMT3A (DNA methyltransferase 3 alpha): Tatton-Brown-Rahman syndrome (ORPHA:404443, very rare)
- SCN5A (sodium voltage-gated channel alpha subunit 5): Brugada syndrome 1 (OMIM:601144, 5/49)
